# outer SZ in inferolateral temporal cortex

Organism: Homo sapiens
Source: Harmonizome dataset Allen Brain Atlas Prenatal Human Brain Tissue Gene Expression Profiles
Set type: tissue
Association: gene-tissue associations by differential expression of gene across tissues
Measurement: gene expression by microarray

High expression (650):
ANKRD34B, FIZ1, MBTPS1, ESR2, PDLIM7, MMP15, CNOT12, PRDM16-DT, ELAVL1, PRDM10-DT, WDR62, RTL8A, BRAT1, SLC44A2, THAP7, ITPRID1, GSTM5, U2AF2, TNIP1, ACTMAP, H6PD, HEATR6, FAHD2A, AAAS, PLD4,
GTF3C2, ARHGEF1, LOC390705, ARHGEF39, DRG2, SLC27A1, TRRAP, EVA1C, PDK2, SFXN2, ZNF217, F3, PPP2R3B, GSTK1, PRDX1, COMMD4, TYK2, DDX27, MORC2, CHAMP1, SORBS2, OAF, RAD54L2, MEX3A, PRPF8,
DENND11, UNK, LOC286359, NXN, FBLN1, CTBP1-DT, LMF1, KCNN3, HGD, RNF135, FNTB, MTHFD1, ACADS, OGFOD3, SLC38A10, WDR91, TRIP10, SLC25A43, TAGAP, SMC1A, PREX1, NUDT5, SEPTIN9, RBM10, CCDC22,
TRMT44, MEPCE, DHTKD1, SMIM7, SERINC2, PRAG1, GEMIN4, MOB3A, NELFCD, SYNGR1, FBXL12, KIF22, GYS1, TUBGCP3, ATF6, FAHD2B, TRIP13, CSNK2B, CAPN9, NIT1, RFFL, MOV10, ZGRF1, SELENON, PGGHG,
KXD1, WDR24, PKMYT1, LRRC10B, TGFB1, KCNJ2-AS1, NOD1, PHLPP1, GPS2, HIP1, ZBTB3, CHD4, FHDC1, PMF1, ITPRIP, RANBP1, ARSA, POLA2, BACC1, NEUROG2, EDF1, MOCOS, NPEPL1, MCM4, RPS11,
IRF7, HAUS5, PLAC9, NEUROG1, PTPN6, PLEKHG4, GPR146, PDE9A, DHX8, PACSIN3, MPV17, AKT1S1, ADH4, CTDSP1, TGFB1I1, PAAF1, BEND3, PLK1, AMOTL1, KCNE1, QSER1, NME4, REEP4, OBSL1, C3orf85,
ADAMTS7, SPC24, FANCD2, SDCBP, EMP3, WDCP, CA12, ILK, HROB, GTSE1, HCFC1, SZT2, UCP2, PLCB3, SACK1D, EZH2, HDAC6, PREX2, SLC2A4RG, DVL3, VPS37B, ABCB8, LPCAT3, IGDCC3, CDC25B,
BRD1, CERK, SPECC1L, FAM107A, ALYREF, MAML1, ALG8, ZNF646, IL20RB, TBC1D5, MAPKAPK2, BCKDK, LOC100129034, ALDH16A1, TPX2, ACTN4, PLEKHG4B, FAM120C, EIF3K, HOPX, TOB2P1, PHLDB3, SRCAP, MRPL23, TIFAB,
LAS1L, GLIPR2, RGR, NUP93, GPR39, SUGCT, RAD51, FOXR2, IQGAP3, PDIA4, SPAG5, CORO1C, EEPD1, SVIL, ATAT1, LOC100131532, NRM, MNX1, DHX16, RELA, TRIOBP, PLAT, TBXAS1, REC8, NCAPH,
CHRDL1, TACC3, CHKA, CPXM1, FLNA, EGF, FOXN4, MDC1, KIF13A, TIMP2, C1QB, PRPF38A, FUS, SRRT, SH3TC1, ATP10B, CCDC93, GEM, AQR, ECHDC2, UNC5D, INPP5B, MRPL58, WDR76, SORBS1,
PARVG, SMTN, RTF2, TFCP2L1, CCNF, IRAK3, NRG1, ACACB, WDFY3, RNASEL, LOC401098, NASP, PFN1P2, PDE6B, ROBO2, CCS, CDH4, NCAPD2, CEP192, ELAPOR1, RNF26, PPFIBP2, CDCA3, EFTUD2, EML3,
TBL2, TMEM179B, P3H4, CCDC9, CAD, GRHL3, FANCF, POLR2J, H2AX, SORD, MAN2C1, HEPACAM, LAMA5, VCP, PAG1, SERPING1, DCPS, GINS4, CATSPERG, SARS2, HYI, TOB2, PLXNB2, LRP5, DHX35,
ZNF784, MXD3, SNTN, PRDM16, CDC45, NUP153, ANG, DHODH, HKDC1, PEA15, CLMB, TSPAN31, WDR4, JPT2, PRECSIT, ARSH, TMEM131, APEX2, MIDN, WDR6, ATP1B2, SPG7, SFRP1, GCN1, PI4K2B,
MCM3, BMP2K, GATAD2A, BTBD17, CAPNS1, BGLAP, CERS2, HSPB1, CYP4F11, IGSF3, PCYT1A, ABCB4, PLD2, CNTROB, DLG5, PSEN1, MARVELD1, FPGS, PC, POLD1, SEC16B, DHX33, NEDD4L, TRIM45, SRSF9,
TTC28, ZNF780B, SCNN1G, RAB21, VEPH1, PHC2, UBE2C, PHYHD1, CBFA2T2, PLEKHH1, NYNRIN, CPSF1, STOM, PENK, KIF2C, HADH, MLC1, BCL2L14, LOC727803, RRM2, ELL, MIS18A, KPNA2, RNF213, EZR,
CHAF1A, AKT2, KIF4A, UGDH, KLHL6, NPC2, RAD54L, LOC439933, LMNB2, IP6K1, P4HB, SHB, SLC35A4, MYT1, PTTG1, EIF3G, UBA7, LOC100130691, PHACTR4, TMCO2, UNC45A, BMS1P20, GLI2, SIGLEC8, HERC6,
MKI67, ELAC2, RTL8C, OR1D5, MYO10, KIFC1, FLNB, OR7E36P, PTTG2, GM2A, MPDU1, CSF2RA, DMRTA1, CHAF1B, PRDX2, LOC643441, STOML2, DMRTA2, HEMK1, SKP2, SLC38A3, DTX2, PTCD1, LZTS2, PCDHB15,
ZNF207, NCAPD3, EFS, PSTPIP1, NRBP2, NFATC3, CDT1, EMX2, TTLL4, CDAN1, DAG1, ACO1, SLC2A10, C19orf48P, CTBP2P4, SRRM2, ITGB5, TCF19, DPPA4, CDC20, LIG1, TINAG, TICRR, SNRNP200, CHTF18,
NOSIP, LGALS3BP, TMEM186, CD59, KPNB1, IMPA2, TEDC2, WDR59, WIPF3, CD82, RPA2, RPS13, CELSR1, E2F7, ELOVL1, PHKA2, UNG, PPP4C, ARHGEF6, SKA3, WRAP73, POLR2G, DDB1, C7orf33, MTHFSD,
SNRPA, WASF2, CHMP4A, BORCS8, SPECC1, KRTCAP2, TRMT112, DHRSX, CNGA3, GCDH, XPC, NT5C, ASF1B, TPRG1, CKB, CCDC88B, GPR50-AS1, RPA1, AMOTL2, POC1A, ECI2, SLC25A30, GSTM2P1, DAGLB, SNX8,
DDX11, URB2, NOL9, PAF1, WDR49, MGC70870, BBS2, F11, NCKIPSD, FBN2, WDR83OS, PPIF, LPAR3, CTNNA1, CDHR1, NELFE, NDUFC2, TRIM21, ERCC1, GINS2, AJUBA, N4BP2L1, CD99, EIF4EBP2, ACADVL,
ADGRG1, ITPRIPL1, PPP1R17, PHF21B, EXOSC10, COL6A2, BAZ2A, CORO2B, SGK3, CDK4, STK17A, LOXL4, FZD8, BANP, UXT, ARHGEF40, ACTR5, TMEM158, HASPIN, THYN1, RIC8A, TRMT112P6, MYBL2, MED14, TMCO4,
GAR1, FNIP1, EP400P1, IGSF9, BIN3, CHST3, GSTP1, PHRF1, TMEM177, CCNK, UPF1, VIM, ANKS6, TTC23, SCAMP2, RTKN, DAPK2, RCOR2, GALK1, SIGLEC11, FHOD3, PTPRM, CDRT4, CASP1, CD177,
CENPH, PRKX, SLX1A, MDK, RNF214, VRK3, BIRC5, TOP1P2, ZFP36L2, EXO1, DDX39A, SLC35B2, SETD7, TMSB4X, LRP8, GALNT16, NDUFA7, IDH2, LURAP1, AIF1L, SNX17, DISP3, BRIP1, OR4D5, LTA4H,
ELL3, JAM3, FKBP9, MRPL9, AAMDC, TEAD2, CDKN2C, CENPM, CKAP2L, ACOX3, PLIN3, LOC729313, LOC100129492, STAT3, CYFIP1, TRIM41, AURKB, TBCC, SOAT1, MYORG, LRRC47, DELE1, KHNYN, GNG5, SLC39A11,
PLAGL2, CTBP2, C1orf56, RCN3, ARAP3, YLPM1, PRRC2A, FOXN3, UBE2CP4, EME1, MVB12A, MCM5, LRP10, MTARC1, TENT4A, BRD7, TMED4, VPS52, PLP2, COL9A2, STARD9, TMBIM1, PLA2G3, DCHS1, ESPL1

Low expression (486):
RALA, PGP, DYNLT3, SMIM11, BEX3, JAKMIP2, TBC1D3P5, SMKR1, BMP2, SRSF12, MORN2, STAR, FRMPD3, SAXO2, IFT20, AGL, KIAA0087, MAPDA, ATG5, MRPS35, ZC3H12A, TUBA3C, NECTIN3, YBX2, FERRY3,
XCR1, LOC100286895, CXCL5, ABHD10, TMEM126A, NPR1, ZNF271P, COX6C, PWARSN, EDEM3, UBLCP1, NKAPD1, GGNBP2, OSTM1, CR2, AGTPBP1, KBTBD8, PXK, ATP2B1, LOC400553, KLHDC1, TMEM170B, NDUFA5, KCNQ1OT1, LOC554207,
CLDN12, CEP295, C6orf58, UBL3, ARLN, XXYLT1, CACNB4, ZCCHC17, TRIM52, CAMLG, BMS1P12, CHMP5, EFCAB7, LOC646976, CRYBB3, FGF14, SUCLA2, PDE4C, CALM2, ACSL3, CHMP2B, CADPS, SPATA4, CETN4P, TMEM61,
PERP, MPC2, GALNT1, FAM169A, EFR3A, UBE2E2, PANK3, DNAJB14, FAM133A, RHBDD3, IQSEC3, SLC25A36, CEP19, SEMG2, WDR17, PPP1R2, FCRLB, HAR1A, SPATA6L, RAB22A, LRRC4C, SNX4, CCDC181, ATP5MC1P5, TDRD3,
ATP5PB, KRT28, ST20-AS1, PTEN, S100A14, SPEF2, NAP1L5, PFKFB2, ERICH3, ACSL4, FOXD4L3, LINC01278, GHSR, ERICH5, FAM174B, IQCH, SLC45A2, ELK3, PMS2P5, ZNF503, MCRIP2, NECAB1, CFAP36, SUB1, CD8B,
GNAZ, PWWP3B, SLC30A9, PPCS, REV3L, ATP2C1, BOK, AMHR2, VAPA, MIMS1, GJC2, LOC202181, TMEM64, CYRIB, LOC389705, ATP13A3, DNAJC6, LYRM7, DEMA1, SOHLH2, COXFA4, RGS9BP, TPD52, LSM11, KCNMB2,
ASGR2, FRAS1, ADAMDEC1, JAZF1, SMARCA1, CFAP97, UQCC4, OR10W1, PNPLA8, RDH14, MICU3, RPGRIP1L, ZBTB34, USP32P2, GLIPR1L2, SPIN2B, METTL5, PTGES2-DT, LY6G6F, MAP7, ZNF415, SPINK4, TXNDC9, TGIF2LY, RAB3IP,
ZNF658, HCFC2, PREPL, NCR3, DACT3, MEF2A, LOC646548, CIBAR1P2, SPIN2A, ABCA5, FBXW7, CELF5, CTXN2, NDFIP2, CCDC43, CEP290, ZC3H12B, LEFTY1, SGCA, C1D, CEACAM21, AMN1, NANOS1, WWC2, KCNA3,
MARK4, CYP1A2, ODF2L, KDM7A-DT, B4GALT6, SEL1L, CCL15, FLJ40288, BCAT1, GABARAPL3, CCDC146, SLC48A1, KCNA4, KMT2D, VPS36, PDZD7, DUSP12, NEFL, KLHL18, OR3A1, EIF3J, KRTAP5-2, PMS2P10, LRRN3, NDUFB1,
DZIP3, RIMKLB, SUSD4, TRIM2, GRM7, KLC3, LOC340085, CDKL3, PMS2P4, PLPP6, GRIK4, DYNLT2B, CCDC148, NEU3, LARP1B, LGI1, TRPC4, JAKMIP3, SYNPO2, NAPG, CNOT6L, NAP1L3, RARS1, SMG1P5, STX3,
MRPL42P5, ARMCX5, RIMS4, PLA2G4C, ANKRD20A8P, MFF, TRUB1, LAGE3P1, DIRAS3, RCHY1, STRBP, CYB5D2, TRAF3, SLC3A1, RAB11FIP2, FAM209A, WTIP, SMIM13, MRGPRD, RBM24, DNAH5, TCEAL1, FBXL22, DNAJC30, CCDC68,
FAM229B, CDH7, AARD, LINC01106, RAB14, SERINC3, ITIH3, ASNSD1, HACD1, UBE2Z, LRIF1, DICER1, OIP5-AS1, SMG1P2, COL6A6, WWP1, CUL2, PMS2P3, EEIG2, ATXN10, MTPN, NELL1, CATSPERZ, PKP2, CISD1,
REEP6, NCOA7, WHR1, ST20, PTPN20, LOC100294362, SAMD11, KCNJ12, ZC3H12D, IL13RA2, LOC100288560, NFU1, XK, ANKRD65, RALGPS2, PODXL, KCNH3, LRRC37A3, TPMT, TRIM23, SPTBN4, LINC00319, YIPF5, ZBTB46, GUCY1A1,
STRADB, LYST, GRIN2B, MOB4, SLC22A15, PPM1E, BLOC1S2, MAFG-AS1, LRRC74BNL, MMD, GABRG2, RAB33B, NUCB2, DACH2, DRC9, HAGHL, GALNT18, XKR4, YOD1, B3GNT4, SPOCK3, DLAT, KSR2, COPS2, NGB,
SIGLEC6, SYCE1, NYX, BDNF-AS, MRPL1, UMOD, FBXL17, C2orf69, GPR176, RCAN2, ANKRA2, DKFZP586I1420, PTPRCAP, TDRD6, OCM2, TAX1BP1, LORICRIN, RGS7, UBE3A, ANKRD20A12P, LDHAL6A, PHOSPHO1, DNAJC3-DT, CCKBR, RFK,
SPATA17, CAPN7, TSHZ2, TAS2R50, RAB6A, FOXD4, TIPRL, KLHDC8A, UBXN8, LOC727916, ARMC9, DNM1L, NBEA, RGS2, DCK, ARL6IP5, OR4D2, LINC00261, TPK1, ZDHHC23, WDR93, PMS2P1, CADM2, RWDD2B, TARM1,
HENMT1, HES7, RELN, GABRA2, ABHD12B, PTS, IMPG2, FRRS1L, TMEFF2, COPS4, SRPRB, TNFSF9, OR4D11, LOC100131289, HTR1F, RPF2, LY6E, LRRC49, PRKCG, C19orf47, SELP, HSPH1, VSNL1, SULT1A1, RB1CC1,
TBC1D32, CDH10, LMOD2, CREG2, KRTAP20-2, LRRC40, ANKRD46, C1orf52, SAMD3, NGEF, CSMD3, RCBTB1, OPRL1, NDUFAF4, TUBE1, STKLD1, CTAGE1, KHDRBS2, GLT8D2, SERAC1, UGCG, PRNP, INSL3, KCNT2, PAXIP1-DT,
NXNL1, LHFPL5, RETREG1, REG3G, NBN, DPY19L2P3, AP4S1, LCE2C, PRORSD1P, USP27X, PPP3CA-DT, CLDN22, PRKAA2, SNAI3-AS1, C1DP3, AMZ2, MYADM, KCNJ16, RPLP0, OR6Y1, FAM13C, LRFN5, BBOF1, RASGEF1A, CFAP263,
SPEF1, NME7, MRTFB, LINC03122, HOXD11, EEF1A1P24, SLITRK3, P4HTM, PRR15, ENPP4, ATAD1
